Transcription factor: CEBPA (CCAAT enhancer binding protein alpha) (part 6 of 8)
Species: Homo sapiens
Database: UniBind robust binding sites
Method: ChIP-seq peaks with a well-placed motif match, within 1000 bases of a transcription start site; from most of the collection's experiments

Genes with a site, most supported first, continued:
MN1, TTC28, RNU6-810P, HORMAD2, LIF-AS1, ENSG00000227813, RNU7-167P, TOM1, AL008635.1, APOL4, APOL2, DDX17, DMC1, APOBEC3B-AS1, APOBEC3F, ENSG00000272834, RNU6-495P, WBP2NL, NDUFA6, AL021878.2, RRP7A, ARFGAP3, AL008718.3, AL008718.2, ENSG00000197182,
MIR3667HG, Z98885.3, MIR6821, AL034546.1, TUBGCP6, ENSG00000288871, PPP6R2, ITPR1, ITPR1-DT, LOC105376944, AC066585.1, ENSG00000235338, PRRT3, IRAK2, ATP2B2-IT1, RAF1, MRPS25, GALNT15, RFTN1, LINC00690, SATB1, RAB5A, EFHB, ENSG00000272282, CMC1,
H3P11, SMIM11P2, CCR4, UBP1, ENSG00000289420, RPL18AP7, GORASP1, TTC21A, ENSG00000252409, ENSG00000271192, ENSG00000226933, UQCRC2P1, FAM240A, PTPN23, PTPN23-DT, CDC25A, QARS1, CCDC71, GMPPB, CDHR4, INKA1, LINC03143, ZMYND10, ACY1, RPL29,
DUSP7, ENSG00000280003, PPM1M, TWF2, PHF7, BAP1, NT5DC2, GNL3, PBRM1, SNORD69, SNORD19C, RPL10AP6, MAGI1, SAMMSON, ENSG00000270562, RN7SL271P, ENSG00000163602, LOC102723364, LOC128031834, ENSG00000189002, NSUN3, DHFR2, MIR3921, AC106712.1, CD47,
ENSG00000241257, RMP64, NEPRO-AS1, ENSG00000241295, TMEM39A, FBXO40, WDR5B, SEMA5B, HACD2, ENSG00000239523, ENSG00000229048, SNX4, FAM86JP, KLF15, UROC1, ENSG00000239503, COPG1, ASTE1, NEK11, RNA5SP140, KY, STAG1, IL20RB, DZIP1L, ENSG00000286396,
DBR1, FAIM, RNU6-1294P, LARP7P4, AGTR1, ENSG00000239408, WDR70P1, ENSG00000282502, EEF1A1P45, ENSG00000240477, TSC22D2, SELENOT, AADAC, SUCNR1, ENSG00000242151, LINC00881, ENSG00000289409, LINC00880, MLF1, MLF1-DT, ENSG00000243044, MTND4LP10, ENSG00000242178, ACTRT3, AC078802.1,
PRKCI, TNIK, ENSG00000279673, MTCO1P58, ENSG00000288895, MFN1, ACTL6A, ENSG00000241473, ENSG00000145075, LINC03184, ABCF3, POLR2H, ENSG00000288576, VPS8, EHHADH-AS1, MAP3K13, IGF2BP2, SNORA81, SNORA4, MIR1248, PYDC2, RN7SKP222, LSG1, FAM43A, APOD,
TNK2, LINC00885, HGFAC, ENSG00000245468, RNA5SP152, WDR1, ENSG00000289865, ENSG00000246095, CPEB2-DT, BST1, TAPT1-AS1, SEPSECS, LOC124900916, ARAP2, TLR6, RFC1, UGDH, ENSG00000289761, LOC105374428, GNPDA2, COMMD8, LOC107986277, ATP10D, ENSG00000286294, RNU6-838P,
USP46, AC110611.1, CRACD, RPL17P19, UGT2B15, ENSG00000248547, ENSG00000249985, AC021146.12, LOC100289568, ENSG00000251685, OPRPN, DCK, UMLILO, INKILN, CXCL6, RPL7P17, PAQR3, ENSG00000249307, AC092542.1, HELQ, MRPS18C, LOC100419572, KLHL8, ABCG2, LOC105377329,
ENSG00000249065, ENSG00000248161, LRRC37A15P, CISD2, CXXC4-AS1, AC096577.1, GSTCD, INTS12, AC098798.1, EIF3KP3, PRSS12, AC093752.2, LINC01365, LTV1P1, LINC01091, LINC02615, LOC101927259, LINC00499, RNU6-1214P, RNY1P14, NOAZFP, DCLK2, FHIP1A-DT, RNA5SP169, AC023424.3,
MND1, AC096736.1, PDGFC, PPID, FNIP2, ENSG00000289999, AC106872.9, TMEM192, AGA, LOC124900824, F11, ENSG00000250971, ENSG00000250666, SDHA, CCDC127, ENSG00000260774, ENSG00000286001, ZDHHC11B, LOC124906471, LOC124900931, LINC01511, LINC02236, LINC02213, BASP1, BASP1-AS1,
RNU6-1003P, ENSG00000249359, AC099499.1, C1QTNF3, IL7R, UGT3A2, EGFLAM-AS1, ENSG00000250629, DAB2, LOC124900202, OXCT1, ENSG00000261604, CCL28, AC008808.2, ENSG00000240535, GZMOP, CDC20B, PLPP1, SLC38A9, AC106822.1, LINC02997, MARVELD2, OCLN, ANKRA2, UTP15,
SNORA47, ENSG00000248909, ARSB, ENSG00000249829, HOMER1, THBS4-AS1, AC008434.1, LINC03195, ENSG00000248170, COX7C, ENSG00000289462, ENSG00000249514, AC074132.1, ENSG00000251361, SLF1, KIAA0825, AC025766.1, ARSK, SKIC3, GPR150, ENSG00000272021, ERAP1, ST8SIA4, ENSG00000289912, SLCO4C1,
PAM, LOC124901037, ENSG00000248350, KCNN2, COMMD10, ENSG00000271918, SEMA6A-AS1, AC025465.2, PRRC1, HINT1, ENSG00000290020, SLC22A5, MIR3936HG, ENSG00000283782, TH2LCRR, XTBD1, CAMLG, CXCL14, AC034206.1, FAM13B, ENSG00000246323, UBE2D2, ANKHD1, ANKHD1-DT, ANKHD1-EIF4EBP3,
ENSG00000283155, PCDHB8, ENSG00000279472, FGF1, PRELID2, MARCOL, ENSG00000289430, ARSI, RPS14, AC026688.2, GEMIN5, LINC01932, ENSG00000253772, LCP2, KCNIP1, RN7SL339P, BNIP1, ENSG00000253172, UIMC1, NSD1, RPL21P60, TMED9, FAM153CP, AC136628.1, MGAT4B,
ENSG00000280161, LINC01622, AL033381.3, GMDS-DT, AL359852.2, MYLK4, ENSG00000232999, BPHL, RPP40, LYRM4-AS1, AL031123.5, ENSG00000219986, TFAP2A-AS2, AL022724.2, RNU6-793P, ATXN1, ENSG00000229931, ENSG00000289863, FAM8A1, TPMT, DEK, RPL21P61, LNC-LBCS, RNU6-1060P, ALDH5A1,
C6orf62, LINC02828, ENSG00000288851, GMNN, AL133268.4, ENSG00000217805, H3C1, H4C2, ENSG00000234816, H2BC3, H1-2, H1-4, ENSG00000291338, ENSG00000289117, H2BC6, ENSG00000283064, H4C7, H2AC10P, AL021807.1, H2AC13, ZSCAN31, SCAND3-AS1, OR2U2P, MCCD1P1, LOC124900227,
MDC1, ENSG00000237923, HLA-C, ENSG00000288813, PRRC2A, ENSG00000289375, HSPA1L, C2-AS1, CFB, FKBPL, PPT2, PPT2-EGFL8, LOC100507547, ENSG00000285085, HLA-DQB2, HLA-DMA, ENSG00000248993, ENSG00000237398, KIFC1, SNRPC, RPL10A, KCTD20, PXT1, CDKN1A, PPIL1,
ENSG00000286672, CMTR1, ZFAND3-DT, RN7SL285P, TBCC, ENSG00000231113, AL136304.1, MRPL2, KLC4, CUL9, ZNF318, AL109615.4, RUNX2, ENSG00000271857, TMEM14A, GSTA2, GSTA5, RNU6-464P, HMGCLL1, ENSG00000243828, ENSG00000251360, MIR4463, ENSG00000200091, LCAL1, BCKDHB,
IBTK, C6orf163, RN7SL183P, LYRM2, AL138731.1, UFL1, USP45, PREP, OSTM1, AFG1L, ENSG00000233908, SMPD2, PPIL6, SLC60A2, SLC60A2-DT, ENSG00000226440, ENSG00000281613, ENSG00000287933, TSPYL1, TRAPPC3L, NUS1, ENSG00000289372, AL137009.1, SMPDL3A, ENSG00000285691,
HDDC2, ENSG00000289262, ARG1, MED23, STX7, ALDH8A1, MTFR2, ENSG00000230533, HEBP2, ENSG00000215878, NHSL1, CITED2, RNA5SP221, PHACTR2, SHPRH, AL359382.2, RPSAP40, AL450344.3, AKAP12, ZBTB2, CCDC170, ESR1, SYNE1-AS1, ENSG00000288520, RPL21P69,
WTAP, LOC102724087, LOC102724220, LINC01558, KIF25, FAM120B, ENSG00000271163, MIR4648, LOC107986760, TTYH3, LINC02983, ENSG00000273084, RNU6-218P, KDELR2, INTS15, ENSG00000236414, SOSTDC1, ENSG00000287799, TSPAN13, IL6-AS1, ENSG00000234513, SNORD93, RPL12P10, ENSG00000226329, STK31,
AC003093.1, ENSG00000290106, ENSG00000288962, ENSG00000290103, NEUROD6, KBTBD2, NCAPD2P1, RN7SL132P, RPS10P14, STARD3NL, TRGV7, CDK13, ENSG00000259826, ENSG00000289269, COA1, POLR2J4, ENSG00000273432, ENSG00000290872, DBNL, ENSG00000288746, TMED4, AC004938.2, FASTKD4, ENSG00000224547, SEC61G,
SEC61G-DT, LANCL2, CCT6A, LINC01005, ZNF727, ENSG00000285544, ZNF736, AC073270.2, ZNF273, ENSG00000229064, RN7SL43P, PMS2P7, STAG3L3, RFC2, HSPB1, ZP3, MAGI2-AS3, AC003988.1, RUNDC3B, GATAD1, TMBIM7P, PEX1, RBM48, AC000065.2, SEM1,
RN7SL252P, ZSCAN25, OR2AE1, ZSCAN21, ENSG00000274272, LRCH4, FBXO24, POLR2J, ENSG00000289613, ENSG00000235354, LHFPL3-AS1, ENSG00000242154, PUS7, EFCAB10, ENSG00000280439, DLD, IMMP2L, ST7-AS1, ENSG00000273596, ENSG00000288635, AC106873.1, TSPAN12, AASS, ENSG00000234418, RNA5SP242,
RNA5SP243, UBE2H, CHCHD3, RNU6-92P, AC083870.1, ENSG00000290805, RNU6-223P, ENSG00000231931, ENSG00000223721, ENSG00000241661, ENSG00000242736, TRBV12-3, CNTNAP2, EZH2, RNY4, ENSG00000271664, ENSG00000215311, LOC728743, ENSG00000239911, GALNTL5, AC074257.1, ENSG00000278998, LOC105375587, RNF32, ENSG00000289418,
ENSG00000223508, MSRA, ENSG00000260093, AC034111.2, PINX1, LINC00208, FAM86B2, AC011586.1, MIR548V, AC027117.1, ENSG00000254054, LINC02153, ENSG00000280215, REEP4, RN7SL303P, TNFRSF10C, AC104561.4, ENSG00000289357, ENSG00000253100, AC011726.2, ZNF395, ENSG00000254034, AC108449.1, LOC105379350, GTF2E2,
TTI2, SNORD13, ENSG00000254111, AC137579.2, AC084024.1, RNU6-988P, TACC1, HTRA4, AC108863.2, THAP1, ENSG00000286837, ENSG00000286554, ENSG00000254065, CEBPD, RNU6-519P, AC090186.1, ENSG00000244159, LOC105375840, NSMAF, TOX-DT, TOX, RAB2A, ENSG00000251396, CHD7, GGH,
LOC105375875, RNA5SP270, GYG1P1, LOC105375903, PI15, CASC9, STMN2, RNU7-174P, AC009902.3, FABP4, PSMC2P2, ENSG00000253401, FLJ46284, CIBAR1-DT, LAPTM4B, ERICH5, RN7SL350P, RNU6ATAC41P, ENSG00000253669, AZIN1, ENSG00000250929, LOC105369147, PKHD1L1, RAD21, RAD21-AS1,
MIR3610, DEPTOR, MTBP, MRPL13, TBC1D31, AC090753.1, RNF139, RNF139-DT, LINC00861, SOD1P3, MYC, MIR1207, PVT1, ENSG00000229140, PHF20L1, RN7SL260P, ENSG00000232722, ENSG00000289477, THEM6, LNCOC1, LY6S, ZFP41, ENSG00000264668, EEF1D, TIGD5,
ENSG00000181097, PUF60, KIFC2, TMEM276-ZFTRAF1, TMEM276, ENSG00000255530, ENSG00000231808, PUM3, ENSG00000289552, SPATA6L, MIR101-2, AL158147.1, ACTG1P14, LINC01235, ENSG00000288556, FREM1, AL512643.2, SNAPC3, ACER2, AL591222.1, FOCAD-AS1, KLHL9, IFNA8, ENSG00000277653, DMRTA1,
ENSG00000225347, SPMIP6, GALT, ENSG00000258728, VCP, PIGO, PIGO-AS1, TPM2, ENSG00000288571, POLR1E, ENSG00000234680, RNU6-599P, ADGRF5P1, CR769776.3, ENSG00000290971, AL627230.1, FAM27B, PRUNE2, ASS1P3, RNU6-1035P, FRMD3-AS1, FRMD3, QNG1, RMI1, ENSG00000228095,
LOC101927847, MTND4P15, MTCO3P29, MTND3P23, MTND4LP7, ENSG00000236115, CENPP, ZNF484, FAM120A, LINC02603, YRDCP1, ENSG00000237212, HSD17B3-AS1, ZNF367, ENSG00000213612, CCDC180, MIR1302-8, ANKS6, SLC44A1, RPL21P87, TXN, RN7SL57P, ENSG00000250068, ZNF618, ENSG00000230284,
MEGF9, STOM, LOC102723324, DAB2IP, AL162724.1, OLFML2A, GAPVD1, MVB12B, AL356309.1, AL360268.2, LRRC8A, KYAT1, ENSG00000236146, NTMT1, TOR1A, EXOSC2, AL160271.2, SURF1, BX649601.1, MRPS2, PIERCE1, SNAPC4, AL592301.1, NALT1, CIMIP2A,
TOR4A, NRARP, ARRDC1-AS1, MIR602, MT-ND4, MT-TR, MT-ND4L, MT-ND5, MT-TH, MT-TS2, MT-TL2, PNPLA4, SHROOM2, TLR8, LOC105373133, ENSG00000288980, CTPS2, SYAP1, ENSG00000223498, PHKA2, ENSG00000286724, RPS6KA3, YY2, PCYT1B, POLA1,
RNU1-142P, TMEM47, RNU7-7P, ENSG00000289570, ENSG00000214031, ENSG00000233033, EFHC2, RN7SL291P, ENSG00000231566, CHST7, USP11, AL591503.1, ENSG00000232009, ENSG00000188459, RNA5SP503, PIM2, PRAF2, WDR45, ENSG00000288053, PPP1R3F, ENSG00000288783, XAGE2, XAGE5, ENSG00000236571, HUWE1,
WNK3, MAGEH1, MIR4536-2, MIR4536-1, ZXDA, AMER1, AL356317.2, VSIG4, COX6CP12, NONO, ITGB1BP2, RHOG2P, INGX, HDAC8, ENSG00000285547, MIR374A, MIR545, RNU6-330P, PBDC1, SH3BGRL, HMGN5, ENSG00000230478, SRPX2, TRMT2B, BTK,
RPL36A, RPL36A-HNRNPH2, TMSB15A, ENSG00000277673, CLDN2, MORC4, ENSG00000289923, TSC22D3, NCBP2L, GAPDHP77, LRCH2, ENSG00000227864, FERP1, THOC2, TENM1, ENSG00000232599, ENSG00000271677, ARHGAP36, LINC00629, SMIM10, RNU6-320P, LINC00892, F9, LINC00632, MIR4330,
PNMA5, MECP2, SNORA70, SNORA56, ENSG00000229163, ENSG00000233070, DDX3Y, TTTY14, EIF1AY, TTTY10, ENSG00000268663, ENSG00000225880, LINC01128, ENSG00000230021, ENSG00000272438, SAMD11, UBE2J2, SCNN1D, INTS11, CPTP, AL691432.2, CDK11B, FO704657.1, ENSG00000269737, ENSG00000268575,
PEX10, MEGF6, TPRG1L, AL513320.1, LRRC47, CEP104, DFFB, LINC01646, ENSG00000285629, RPL22, RNF207, ENSG00000226944, ENSG00000237436, TNFRSF9, ENSG00000227634, AL357552.2, GPR157, H6PD, RPL21P21, AL139424.3, DFFA, PEX14, ENSG00000238173, FBXO6, KIAA2013,
AL357873.1, ENSG00000236500, ENSG00000224321, UQCRHL, RNU1-1, AL137802.2, ENSG00000285853, AL137798.1, ENSG00000236698, CROCC, ATP13A2, ENSG00000288636, KLHDC7A, AL137127.1, MRTO4, EMC1, ENSG00000158747, OTUD3, MUL1, CDA, DDOST, KIF17, MIR1256, RNU6-1022P, RN7SL386P,
AL590609.3, IFNLR1, LINC02800, ENSG00000288982, AL445648.1, MIR3917, EXTL1, PDIK1L, MRPS6P1, CRYBG2, ENSG00000224129, ENSG00000289452, PIGV, OSTCP2, WDTC1, ENSG00000224311, ENSG00000231207, GPR3, RNU6-424P, STX12, AL020997.2, SCARNA1, EYA3, ENSG00000270605, SNHG12,
SNORA16A, MECR, PUM1, HCRTR1, PTP4A2, LOC128031832, TXLNA, IQCC, ENSG00000224066, TMEM234, MTMR9LP, ENSG00000290045, MARCKSL1, AL109945.1, BSDC1, ZBTB8A, AC114489.1, NHSL3, AL031602.2, RNF19B, AK2, ZMYM4, CLSPN, ADPRS, TRAPPC3,
ENSG00000214141, ENSG00000212541, RRAGC, RRAGC-DT, AKIRIN1, PPIEL, ENSG00000229213, EXO5, ENSG00000238287, ENSG00000272145, AL445933.2, ENSG00000288955, AL139289.3, CDC20, CDC20-DT, LOC124904721, CCDC24, TMEM53, ARMH1, AKR1A1, NASP, ENSG00000289407, KLHL27, RAD54L, ENSG00000291138,
CYP4A11, CYP4X1, PDZK1IP1, ENSG00000279214, ENSG00000225671, ENSG00000290102, MIR4421, RPS2P8, EPS15-AS1, AL050343.2, RNA5SP48, ENSG00000229032, KTI12, AL445685.1, ENSG00000285839, AL591167.1, COA7, ZYG11A, ENSG00000265815, ENSG00000237279, MAGOH, MAGOH-DT, ENSG00000230138, RPL37P7, LINC02784,
MROH7, MROH7-TTC4, AL603840.1, AL353681.1, LINC01767, AL592431.1, FGGY, AL445205.1, UBE2U, ENSG00000234784, ENSG00000233877, DNAJC6, ENSG00000290094, AC119800.1, LEPR, ENSG00000224570, INSL5, DNAI4, ENSG00000289394, IL12RB2, ENSG00000235200, DEPDC1, DEPDC1-AS1, LRRC40, SRSF11,
CASP3P1, AC092813.2, AC093433.2, ENSG00000219201, FUBP1, PTGFR, IFI44L, RN7SKP247, LINC01361, ENSG00000289881, MIR4423, SYDE2, AC092807.3, COL24A1, CLCA2, HS2ST1, GTF2B, GBP7, AC099063.1, LOC128092251, ENSG00000231613, LRRC8D, ENSG00000272931, ENSG00000225505, DNTTIP2,
ENSG00000232857, ALG14, RWDD3, RWDD3-DT, SNX7, RNU6-750P, TRMT13, SASS6, ENSG00000230287, RTCA, ENSG00000224616, ENSG00000225938, ENSG00000173810, OLFM3, VAV3-AS1, SLC25A24, AL359258.2, ENSG00000280186, ENSG00000228076, RPL17P7, TMEM167B, TMEM167B-DT, PSMA5, AL355310.1, GNAT2,
RBM15, RBM15-AS1, RNU6-151P, WNT2B, LINC01356, ENSG00000224167, ENSG00000229020, RPS15P1, OLFML3, SIKE1, NGF-AS1, RN7SL420P, LOC124900438, CD58, TRIM45, ENSG00000224238, RPL6P2, AL359915.1, LINC01780, HAO2, HAO2-IT1, ZNF697, ENSG00000223804, ENSG00000290569, NBPF8,
ENSG00000290999, ENSG00000226067, SRGAP2C, RUMY2, RNVU1-17, AC246680.1, ENSG00000234571, ENSG00000290121, NBPF20, RNVU1-31, CD160, LIX1L, RNVU1-6, ENSG00000233396, AC239799.2, LOC124904613, ENSG00000290578, LOC124904634, RNVU1-8, CHD1L, GJA5, AC239803.1, RNVU1-22, RNVU1-24, FCGR1A,
H2BC19P, ENSG00000290791, H2AC19, CA14, AC242988.1, CIART, ENSG00000289041, TARS2, HORMAD1, CERS2, C1orf56, PSMD4, RN7SL444P, AL391335.1, MRPL9, OAZ3, AL450992.2, AL450992.3, LCE2A, LOC101928009, ENSG00000238279, S100A14, LOC101928059, ENSG00000289935, ENSG00000285779,
JTB, JTB-DT, RNU6-179P, CFAP141, RPSAP17, UBE2Q1, MIR92B, THBS3, MTX1, SCAMP3, ENSG00000271267, AL162734.1, ENSG00000203761, ARHGEF2-AS2, VHLL, MIR9-1HG, ENSG00000289593, AL590666.4, AL590666.1, KIRREL1, ENSG00000226520, OR6N1, ENSG00000289484, ENSG00000279430, IGSF8,
ATP1A2, CD48, ENSG00000232879, ARHGAP30, UFC1, B4GALT3, MIR5187, PCP4L1, MPZ, SDHC, CFAP126, ENSG00000288670, ENSG00000215840, AL831711.1, FCGR3B, ENSG00000289768, RPL31P11, FCRLB, ENSG00000254706, C1orf226, DDR2, PBX1-AS1, LRRC52-AS1, ALDH9A1, ENSG00000215838,
ILDR2, CREG1, DPT, LINC00626, ENSG00000229612, AL135926.2, AL031726.2, ENSG00000285622, FIRRM, METTL18, FMO6P, VAMP4, RNU6-693P, AL031599.1, ENSG00000289426, ZBTB37, GAS5, RABGAP1L-DT, ENSG00000237249, ENSG00000260990, TNR, AL590723.1, ENSG00000120341, C1orf220, FAM20B,
NPHS2, RNU5F-2P, XPR1, ENSG00000270711, AL358393.1, ENSG00000222397, ENSG00000231684, GLUL, ENSG00000271269, NPL, RNU6-41P, NMNAT2, SMG7, SMG7-AS1, ENSG00000289581, RNU7-183P, LINC01350, AL691515.2, AL591504.1, AL591504.2, LOC107985241, B3GALT2, ENSG00000227240, CFHR3, ZBTB41,
ENSG00000290127, C1orf53, ENSG00000287989, ATP6V1G3, ENSG00000233410, RIDAP1, ENSG00000228530, LINC00862, KIF14, RPL34P6, AL358473.1, LAD1, AC119427.1, LOC124904582, LMOD1, RNPEP, LGR6, UBE2T, MGAT4EP, CYB5R1, FMOD, ENSG00000236035, ENSG00000232917, ETNK2, RPL13AP11,
ENSG00000225063, NUAK2, LEMD1-AS1, CDK18, ENSG00000285417, PFKFB2, YOD1, ENSG00000237074, ENSG00000226843, ENSG00000259815, AC092810.3, SYT14, ST13P19, HHAT, AL034351.3, NEK2, NEK2-DT, AL360091.1, RPS6KC1, AL606537.1, KRT18P12, ENSG00000224584, GPATCH2, SPATA17, LINC01653,
LINC02869, ENSG00000228536, LOC124904668, IARS2, ENSG00000270708, XRCC6P3, RPLP0P5, LOC124904522, RN7SKP49, LOC124900425, LEFTY3P, ENSG00000237193, ARF1, C1orf35, GUK1, RNA5SP18, FTH1P2, ENSG00000271399, RN7SKP276, URB2, GNPAT, FSAF1, ENSG00000287450, TSNAX, TSNAX-DT,
TSNAX-DISC1, ENSG00000287856, DISC1, RN7SL299P, AL355472.3, LINC02971, SNORA14B, LOC124904559, EDARADD, AL359259.1, LOC100130331, MTND6P15, MTCYBP15, ENSG00000232989, ENSG00000224783, AL356361.2, LINC01347, AKT3, ENSG00000289439, CYCSP5, RPL7AP82, ENSG00000223519, OR2G3, OR2W3, ENSG00000226191,
ENSG00000289367, OR2T1, OR2T29, ENSG00000224521, OR2T10, ENSG00000276520, GTPBP4, AL359878.1, IDI2-AS1, IDI1, AL441943.1, LINC02669, MIR6078, AC022535.1, MANCR, ENSG00000287023, AKR1C1, U8, AKR1C2, ENSG00000228291, RPL26P28, NET1, GDI2, PFKFB3, ITIH2,
KIN, ATP5F1C, LINC00708, HSP90AB7P, ENSG00000270111, ENSG00000289328, PROSER2, ENSG00000235410, SUV39H2, ENSG00000272853, ENSG00000237470, LINC02654, AL353576.1, AMD1P1, MIR4675, EIF4BP2, LINC02643, MIR1915HG, ENSG00000279631, COMMD3, COMMD3-BMI1, C10orf67-AS1, ENSG00000285859, ENSG00000274242, LINC00836,
RNA5SP307, AL390961.2, FAM238C, RNU7-12P, AL160291.1, ENSG00000238021, RNU6-666P, RNU6-452P, RPSAP10, LINC02652, WAC, LYZL1, ENSG00000290014, MTPAP, DNM1P17, NIFKP1, SPTLC1P1, ENSG00000231855, AL158834.2, CCDC7, ITGB1, LINC00838, ENSG00000226386, RNU6-847P, ZNF248,
ENSG00000236514, ZNF37BP, BMS1, FXYD4, AL450326.3, ENSG00000278531, LOC102724323, ZNF488, ANXA8, ENSG00000270369, FRMPD2, ENSG00000248682, AC068898.2, MIR4294, VSTM4, FAM170B-AS1, C10orf53, OGDHL, AGAP6, ASAH2, AC036101.1, RNU2-72P, CABCOCO1, RN7SL591P, JMJD1C,
ENSG00000213606, RNU6-1250P, RN7SL394P, RUFY2, RPL26P29, RNA5SP319, ENSG00000214881, AL596223.2, ENSG00000235645, COL13A1, AIFM2, PPA1, LRRC20, ADAMTS14, ENSG00000231366, SGPL1, ENSG00000289738, RNU7-38P, AC022392.1, ASCC1, ANAPC16, AL513185.1, RPL17P50, ENSG00000232646, DNAJC9,
DNAJC9-AS1, ENSG00000288559, RPL26P6, RNA5SP320, BMS1P4-AGAP5, GLUD1P3, ENSG00000290737, ENSG00000270808, SEC24C, LOC124902453, NDST2, AC022400.2, C10orf55, VCL, RPSAP6, MIR606, ENSG00000225652, ENSG00000277981, POLR3A, AC010163.3, AL583852.1, AL356753.1, ZMIZ1, ENSG00000235705, ENSG00000282432,
PLAC9, AC010157.1, NRG3, CCSER2, ENSG00000225928, LINC01519, LOC105378402, ENSG00000279910, BMPR1A, AC067750.1, ENSG00000270874, AGAP11, RNU6-529P, SHLD2, AL136982.3, NUTM2A-AS1, LINC00863, ENSG00000234192, RPL11P3, ACTA2-AS1, ENSG00000275693, RN7SKP143, AL391704.2, ENSG00000220585, HECTD2,
EXOC6, LGI1, SLC35G1, PLCE1, ENSG00000234724, CYP2C18, ENSG00000237885, TCTN3, ZNF518A, AC021037.1, OPALIN, TLL2, ARHGAP19, ARHGAP19-SLIT1, AVPI1, ZFYVE27, ENSG00000236818, NKX2-3, ERLIN1, ENSG00000255339, LZTS2, KAZALD1, KAZALD1-DT, ENSG00000288844, RNU6-1165P,
LINC03046, FBXL15, C10orf95-AS1, ENSG00000228657, TRIM8, CNNM2, LOC107984265, ENSG00000278498, TAF5, MIR1307, PDCD11, ATP5MK, STN1, SFR1, AL360182.2, ENSG00000214067, SMNDC1, DUSP5, SMC3, MIR548E, ENSG00000225292, TCF7L2, HABP2, CASP7, FHIP2A,
AL391988.1, ENSG00000258114, RAB11FIP2, CASC2, FAM204A, CACUL1, PRDX3, RGS10, RPS8P4, RPL21P16, AC010998.2, NSMCE4A, MIR3941, IKZF5, ACADSB, EDRF1, EDRF1-DT, AL158835.2, AL589787.2, LOC124902559, LOC124900609, BNIP3, TUBGCP2, ZNF511, ZNF511-PRAP1,
CALY, MTG1, SCART1, MIR6743, SIGIRR, TMEM80, TALDO1, AP006621.2, RPLP2, POLR2L, TSPAN4, TOLLIP, TOLLIP-DT, AC068580.5, CD81, CD81-AS1, CARS1-AS1, FAM86GP, ENPP7P15, LINC02749, TRIM21, ENSG00000291144, HBD, TRIM34, OR56B1,
OR56A4, ENSG00000289150, CNGA4, TAF10, AC091564.6, OR2D2, CYB5R2, ENSG00000289714, SNORA3A, TMEM41B, ENSG00000289518, ENSG00000254554, ADM, IRAG1, AC023946.1, MIR6124, PARVA, LINC00958, COPB1, ENSG00000253072, MIR6073, C11orf58, RPL29P21, TPH1, SAAL1,
ENSG00000255254, HPS5, GTF2H1, UEVLD, ENSG00000257043, SLC6A5, RNA5SP338, ENSG00000277803, ENSG00000255505, MIR610, ENSG00000271332, ARL14EP, ARL14EP-DT, ELP4, IMMP1L, PAX6, ENSG00000281880, AL035078.3, QSER1, CSTF3, CSTF3-DT, C11orf91, AC132216.1, CIR1P3, LOC100419712,
AC068205.1, ALKBH3, AC010768.2, PRDM11, ENSG00000254427, AC018716.2, CHST1, MDK, CHRM4, ATG13, HARBI1, CKAP5, LRP4-AS1, AC021573.1, ENSG00000271350, MADD-AS1, MIR4487, SLC39A13-AS1, PSMC3, RAPSN, RNA5SP340, MIR3161, OR8H2, OR8J3, OR5T1,
OR5G3, ENSG00000290749, ENSG00000274150, SSRP1, PRG2, SLC43A3, RN7SL605P, SERPING1, MED19, CTNND1, OR5AZ1P, GLYAT, FAM111A-DT, LOC100422399, RN7SL435P, LOC102723575, OOSP3, MS4A6E, AP000777.1, CCDC86, AP000777.2, ENSG00000279549, TKFC, DDB1, LRRC10B,
MIR4488, DAGLA, TMEM258, FEN1, MIR611, AP003064.1, EEF1G, ENSG00000289562, TUT1, ENSG00000255508, EML3, UQCC3, LRRN4CL, BSCL2, POLR2G, TMEM223, MACROD1, ENSG00000289486, TRPT1, FKBP2, LOC114841035, AP001453.2, BAD, TRMT112, AP005273.1,
NRXN2, SF1, ENSG00000269038, MAP4K2, SPDYC, ENSG00000255200, POLA2, ENSG00000285816, AP000944.6, MIR612, MASCRNA, ZNRD2, ENSG00000260233, RN7SL309P, OVOL1-AS1, SART1, AP006287.3, AP006287.2, KLC2, LOC124902694, CNIH2, AP001107.2, AP001107.6, RBM14, RBM14-RBM4,
RN7SL12P, MIR6860, AP001885.3, POLD4, NDUFV1, NDUFV1-DT, ENSG00000239559, C11orf24, LOC105369363, IGHMBP2, MRPL21, AP000487.2, ENSG00000246889, MIR3664, SHANK2, ACTE1P, ENSG00000248903, AP003498.1, RNF121, XNDC1N, XNDC1N-ZNF705EP-ALG1L9P, MIR3165, FOLR3P1, ENSG00000255672, LOC105369376,
PDE2A, ATG16L2, RELT, ENSG00000231726, AP003717.1, ENSG00000256189, LOC100421622, RNA5SP343, ENSG00000254974, RNF169, RPS3, SNORD15A, UVRAG, ENSG00000255507, LRRC32, CLNS1A, ENSG00000227376, RPL21P95, AP003086.2, LINC02728, MIR4300HG, ENSG00000279900, RPL9P22, DLG2, TMEM126B,
CREBZF, CCDC83, ENSG00000279742, ENSG00000254699, ENSG00000288809, ENSG00000255222, AP003059.1, LOC101929104, ENSG00000279793, RAB38, MIR3166, CHORDC1, ENSG00000280367, ENSG00000261645, SNORD6, SNORA32, PANX1, ENSG00000250519, FUT4, CWC15, SRSF8, MTMR2, CEP126, ENSG00000255469, AP003043.1,
LINC02552, ENSG00000255403, LINC02715, RNA5SP350, ENSG00000270202, AP001781.1, ENSG00000255286, DLAT, PIH1D2, NKAPD1, LINC02763, LOC105369496, TTC12, TTC12-DT, RNU6-1107P, AP002755.1, AP000462.1, LOC124902826, PAFAH1B2, ENSG00000254678, BACE1, CEP164, AP000892.1, SMIM35, AP001267.2,
ARCN1, AP000941.1, AP003392.4, ENSG00000289124, HINFP, RNF26, SNORD14E, LOC124900305, OR10G8, VWA5A, OR8F1P, OR8Q1P, ESAM-AS1, CCDC15, CCDC15-DT, KRT18P59, RNU6-1156P, STT3A, ENSG00000149557, PATE2, RPUSD4, SIRAL1, FOXRED1, TIRAP-AS1, DCPS,
ENSG00000254607, LOC101929538, ARHGAP32, ENSG00000274197, AP003025.2, VPS26B, NCAPD3, ACAD8, THYN1, B3GAT1-DT, AP004550.1, AC006205.1, AC004765.1, AC005343.1, LRTM2, AC005342.2, LINC00940, ENSG00000151067, ENSG00000256902, ENSG00000256030, RNU6-1315P, PLEKHG6, TAPBPL, CD27-AS1, ENSG00000276718,
AC006064.1, IFFO1, ATN1, C12orf57, RNU7-1, U47924.2, PTPN6, RBP5, PEX5, AC018653.1, ENSG00000290059, ENSG00000255356, HSPD1P12, FAM86FP, RIMKLB, KLRG1, AC009533.3, AC009533.4, LOC105369728, ENSG00000291107, CLEC2D, KLRF2, CLEC7A, ENSG00000255958, ENSG00000290036,
YBX3, TAS2R15P, ENSG00000256237, RPL21P100, LRP6, RPL23AP66, ENSG00000290048, RPL19P17, GPR19, AC008115.1, GPRC5A, RNA5SP353, LOC105369668, RN7SKP134, H4C16, ENSG00000255727, RERG-AS1, LOC124902888, ENSG00000256994, PIK3C2G, ENSG00000255910, TCP1P3, ENSG00000256287, ENSG00000131982, ENSG00000257062,
ENSG00000290524, LINC00477, ENSG00000256852, RN7SL38P, LINC02909, ENSG00000255725, ENSG00000247903, MED21, ENSG00000256056, KLHL42, MANSC4, AC009511.1, RNA5SP356, ENSG00000284682, SNORA75, RNU5F-4P, ENSG00000233381, RPLP2P4, ENSG00000256987, YARS2, AC087588.3, AC087588.2, ABCD2, ENSG00000257680, MTND1P24,
YAF2, ZCRB1, ADAMTS20, EEF1A1P17, ENSG00000257319, HDAC7, VDR, AC121338.2, RPL37P19, ENSG00000269514, OR5BJ1P, TUBA1C, ENSG00000257464, PRPF40B, NCKAP5L, BCDIN3D-AS1, BCDIN3D, AC025154.1, CERS5, RNU6-1093P, LARP4, ATF1, ENSG00000271490, ENSG00000289695, LETMD1,
SMAGP, ACVR1B, ATG101, ENSG00000257402, KRT78, KRT18, KRT8, SOAT2, RARG, AC023509.3, NPFF, ENSG00000285692, LOC100419830, ATF7, ATF7-NPFF, RN7SKP289, COPZ1, MIR148B, ENSG00000289854, ENSG00000257477, GTSF1, PDE1B, PPP1R1A, OR6C71P, OR6C70,
OR10P1, PSMB3P1, ENSG00000289965, ENSG00000257384, GDF11, DNAJC14, TMEM198B, IKZF4, PA2G4, RPL41, ZC3H10, SMARCC2, CS, ENSG00000257303, STAT2, ENSG00000257576, ATP5F1B, RN7SL809P, ENSG00000258679, MIR1228, R3HDM2, R3HDM2-DT, AC025165.5, GIHCG, ENSG00000286402,
ENSG00000288665, MIR548C, MIR548Z, ENSG00000280320, TBC1D30, ENSG00000288591, WIF1, ENSG00000255866, LINC02454, HMGA2, MIR6502, AC078889.1, LOC100507250, SLC35E3, ENSG00000257507, CCT2, MIR3913-1, MIR3913-2, ENSG00000289283, ENSG00000258168, PTPRB, LGR5, ZFC3H1, THAP2, ENSG00000258064,
ENSG00000257991, TBC1D15, LINC02882, ENSG00000258077, NAV3, ENSG00000258225, AC128707.1, ENSG00000257894, RNA5SP363, PPP1R12A, PPP1R12A-AS1, ENSG00000258358, NTS, RNA5SP364, LOC100287355, RNU7-120P, AC010201.1, LOC124903074, LINC02404, CLLU1, ENSG00000266923, EEA1, ENSG00000258271, LOC105369911, ENSG00000257360,
ENSG00000289437, PGAM1P5, ENSG00000285030, CDK17, AC007656.1, ENSG00000257157, ENSG00000225185, ENSG00000279148, BLTP3B, AC138360.1, AC063947.1, ENSG00000258033, GNPTAB, NUP37, ENSG00000258142, ENSG00000257994, LINC02401, AC012555.2, GLT8D2, ENSG00000279176, ENSG00000289557, AC089985.1, CASC18, CRY1, AC078929.1
